# ZNF214 (zinc finger protein 214)

Organism: Homo sapiens
Source: ChEA3 tissue library, adipose
Content: genes co-expressed with the factor in samples of this tissue

Co-expressed genes (300):
PIGK, TWSG1, TMEM263, COPB1, C6orf120, MSANTD4, EXTL2, COPB2, SMARCA1, TIPRL, GPX8, SMIM13, FAM171B, ZBED8L, LMAN1, ZNF229, C8orf48, NUDT11, BBS12, RLIG1, OSTC, ZNF425, FKBP7, MINPP1, ELOVL4,
ZNF287, OAT, IFT80, YIPF5, KBTBD6, KIAA1586, TMED7, MORF4L2, TMTC3, SIX4, DPY19L1, FKTN, PRRC1, YME1L1, SCRN1, ARMCX2, RAB23, BAG2, RARS1, RAB3GAP1, C8orf88, THG1L, CAND1, TTC8, TMEM184C,
DNAAF2, FKBP14, POGLUT2, CCNG1, VTA1, IL17RB, TMEM117, EPRS1, SEC31A, MINAR1, ZFP69B, ZNF184, TLCD5, ZSCAN23, BEND6, ZNF607, FSBP, TCEAL8, SAMD15, G3BP2, ZNF286A, TWF1, COL5A2, ZNF146, DZIP1,
PRMT6, CLDN12, TMED10, ADAM9, ADD3, IFT57, CLIC4, TARS1, LPAR1, ARMCX1, SHLD3, C14orf132, ZNF416, FAM114A1, CNIH1, FAS, STT3B, BBS7, ZNF565, ZNF112, TRAM1, GLT8D1, PDIA6, COPS8, GSPT2,
HSPA13, SLC30A9, MBLAC2, FAF2, NSF, ALG2, SEC23A, PIH1D2, CDK7, GTF3C4, ZNF300, NCAM2, PPAT, SPATA31H1, CCDC74A, POPDC3, ANKRD13C, DYNLT2B, CALU, CENPS, ARL6, RWDD4, KLHL9, FAP, WDCP,
RPE, TPST1, SERP2, IPO7, SRP72, LNP1, BCAT1, INTS13, SSR1, TCEAL7, IGF2BP3, METAP1, CCDC43, SMARCAD1, NIPSNAP1, IKBIP, HEPH, DEPDC7, NPM1, MKRN2, SOCS5, NUFIP1, LRRC42, DCAF13, FKBP10,
RIMOC1, EFCAB7, CCDC74B, TUSC3, ZMAT3, GTPBP8, PKDREJ, KDELR2, PUS3, PIGN, TENT5A, ZNF239, MTFR1, SPCS3, COL3A1, MCU, DDOST, MAN2A1, UBFD1, ZMPSTE24, TBC1D19, GPX7, ZNF497, RDH14, RAB34,
SPATA18, HSBP1, CDH10, CASP3, TXNDC5, TNPO1, GPC6, THAP10, PCDHGB4, MAGT1, GALNT5, PLRG1, NIPA2, SARS1, THAP1, SKIC3, ARFGAP3, USO1, STT3A, GRSF1, ARL1, EXT2, C14orf119, DDX20, PEX12,
EFR3A, TRIM37, GTF2F2, TRIQK, MAPK6, ITGAV, VEPH1, SYNC, KDM5B, NDFIP2, ALDH18A1, C4orf46, WASF1, SLC2A10, PHAX, DSCC1, ELP2, PFN2, ZUP1, POLR2B, POLR2M, EDEM3, UTP23, NKAPD1, TCTN3,
TCEAL1, SMPDL3A, ZNF627, ARMCX5, TXNDC15, FANCF, BEX3, SMG8, XPOT, ERLEC1, KCNK2, PFKM, PTPN13, ARSJ, HARBI1, IARS1, SEC61A1, GLO1, SSR3, CRABP2, GTF2H3, ATP6V1G2, HTR7P1, OLFML3, AL022067.1,
CCT6A, PRSS12, TMEM39A, XRN2, LRP11, CAPRIN1, ATL1, GZF1, LTBP1, TCEAL9, CPLANE2, ABCE1, CLP1, RAD1, NANP, TRIM23, SLC7A11, DESI2, AASDH, TXN, TBPL1, DHX29, NAT1, TRIM61, ZNF616,
UBTD2, ZNF572, BBS4, SLC35F5, BIVM, NUDT4B, NUDT4P2, NOC3L, DPY19L3, MSANTD3, TMED2, HIF1A, CARNMT1, B3GNT9, RPL32P29, SMIM15, WIPI1, SLC38A2, BFAR, CDC50A, JAM3, LAMB1, TIGAR, IGF2BP2, COIL
